# lymphedema-distichiasis syndrome

Organism: Saccharomyces cerevisiae S288C
Source: Alliance of Genome Resources disease annotations
Evidence codes: IEA electronic annotation

A syndrome characterized by lymphedema of the limbs and double rows of eyelashes that has material basis in heterozygous mutation in the FOXC2 gene on chromosome 16q24.1.

Associated genes (1):
- FKH1 (forkhead family transcription factor FKH1): implicated via orthology, IEA based on FOXC2 (Hsa)

Identifier: DOID:0111509
Synonyms: hereditary lymphedema-distichiasis syndrome; LPHDST; lymphedema with distichiasis
Parent terms: is a autosomal dominant disease; is a syndrome; is a lymphedema
